Organism: Bos taurus
Source: Gene Ontology annotations
Aspect: biological process
Evidence codes: IBA biological aspect of ancestor; IDA direct assay

Genes annotated directly (2):
- PTGDS (prostaglandin D2 synthase): involved in, IDA (has input UniProtKB:P29128) PMID:15047795
- PTX3 (pentraxin 3): involved in, IBA

Further genes annotated to more specific terms (12):
- APCS (amyloid P component, serum)
- CCL3 (chemokine (C-C motif) ligand 3)
- CCL5 (C-C motif chemokine ligand 5)
- HDAC1 (histone deacetylase 1)
- HMGA2 (high mobility group AT-hook 2)
- HMOX1 (heme oxygenase 1)
- HMOX2 (heme oxygenase 2)
- INPP5K (inositol polyphosphate-5-phosphatase K)
- JUN (Jun proto-oncogene, AP-1 transcription factor subunit)
- POU2F3 (POU class 2 homeobox 3)
- TARDBP (TAR DNA binding protein)
- ZNF639 (zinc finger protein 639)

GO term: host-mediated suppression of viral proces
A process in which a host organism interferes with, inhibits or disrupts a process being mediated by a virus with which it is infected.
Identifier: GO:0044793
Synonyms: negative regulation by host of viral process
Parent terms: is a host-mediated perturbation of viral process
Child terms with annotated genes: host-mediated suppression of viral transcription (11); negative regulation by host of viral glycoprotein metabolic process (2)
